Compound: BUMETANIDE
Species: Homo sapiens
Database: Probes & Drugs

Targets (29):
- ALDH1A1 (aldehyde dehydrogenase 1 family member A1): biochemical pActivity 4.6
- CA5A (carbonic anhydrase 5A): biochemical pActivity 6.15
- SLC12A1 (solute carrier family 12 member 1): inhibitor; biochemical pActivity 6.48; drug target
- HPGD (15-hydroxyprostaglandin dehydrogenase): biochemical pActivity 4.8
- SLC12A2 (solute carrier family 12 member 2): inhibitor; biochemical pActivity 5.6; cellular pActivity 5.81
- CA13 (carbonic anhydrase 13): biochemical pActivity 5.59
- CFTR (CF transmembrane conductance regulator): antagonist
- BLM (BLM RecQ like helicase): biochemical pActivity 4.7
- AQP4 (aquaporin 4): cellular pActivity 4.0
- NPSR1 (neuropeptide S receptor 1): biochemical pActivity 5.5
- CA1 (carbonic anhydrase 1): biochemical pActivity 5.31
- CA7 (carbonic anhydrase 7): biochemical pActivity 7.21
- CA5B (carbonic anhydrase 5B): biochemical pActivity 6.8
- SLC22A6 (solute carrier family 22 member 6): cellular pActivity 5.26
- CA12 (carbonic anhydrase 12): biochemical pActivity 7.68
- SLC12A4 (solute carrier family 12 member 4): inhibitor
- CA4 (carbonic anhydrase 4): biochemical pActivity 6.52
- SLC12A5 (solute carrier family 12 member 5): inhibitor
- LMNA (lamin A/C): biochemical pActivity 5.15
- CA9 (carbonic anhydrase 9): biochemical pActivity 7.59
- USP2 (ubiquitin specific peptidase 2): biochemical pActivity 5.2
- CA14 (carbonic anhydrase 14): biochemical pActivity 6.6
- HSD17B10 (hydroxysteroid 17-beta dehydrogenase 10): biochemical pActivity 4.55
- HIF1A (hypoxia inducible factor 1 subunit alpha): biochemical pActivity 5.8
- CA2 (carbonic anhydrase 2): biochemical pActivity 5.16
- KDM4E (lysine demethylase 4E): biochemical pActivity 4.6
- CA6 (carbonic anhydrase 6): biochemical pActivity 5.41
- GPR35 (G protein-coupled receptor 35): agonist; biochemical pActivity 5.27
- TSHR (thyroid stimulating hormone receptor): biochemical pActivity 5.2
